GO term: voltage-gated calcium channel activity involved in regulation of presynaptic cytosolic calcium levels
Species: Homo sapiens
Database: Gene Ontology annotations
Description: Regulation of presynaptic cytosolic calcium ion concentrations via the action of voltage-gated calcium ion channels.
Identifier: GO:0099626
Synonyms: voltage-gated calcium channel activity involved in regulation of presynaptic cytosolic calcium levels
Parent terms: is a voltage-gated calcium channel activity involved in regulation of cytosolic calcium levels
Aspect: molecular function
Evidence codes: IEA electronic annotation

Genes annotated directly: enables, IEA (5):
- CACNA1A (calcium voltage-gated channel subunit alpha1 A)
- CACNA1D (calcium voltage-gated channel subunit alpha1 D)
- CACNB2 (calcium voltage-gated channel auxiliary subunit beta 2)
- CACNB4 (calcium voltage-gated channel auxiliary subunit beta 4)
- TSPOAP1 (TSPO associated protein 1)
